microRNA family (representative): cel-miR-4813
Species: Caenorhabditis elegans
Database: TargetScan Worm 6.2
Method: predicted from conserved seed matches in 3' UTRs; 8mer sites are usually the strongest, then 7mer-m8 and 7mer-A1

Predicted targets with a conserved site (136):
acr-20, acr-25, acs-19, adt-2, alh-1, alh-6, C04F6.2, C06E7.2, C13F10.1, C13F10.7, C27F2.7, C35A5.10, C50F7.3, cct-1, cdl-1, ceh-18, chd-7, cni-1, col-168, col-43, col-73, copb-2, cpg-2, daf-12, ddr-1,
ddr-2, deb-1, dkf-2, esterase, F09E10.6, F20B10.3, F23C8.8, F25G6.8, F36A2.14, F41C3.6, F43H9.4, F44E2.4, F44E7.9, F44G4.1, F46C5.10, F56B3.2, fkb-1, frm-8, frpr-5, fsn-1, gei-3, glb-12, glb-34, glutaredoxin, gpa-16,
gsp-1, gspd-1, har-1, hsp-17, ifb-1, ifet-1, inx-11, K02A2.5, K09C6.9, K09G1.1, lec-11, lrp-1, M03D4.4, M110.9, M153.3, mans-2, max-2, Methyltransferase, mnk-1, moc-1, nac-1, nas-1, nep-1, nitrophenylphosphatase, nlp-16,
noah-1, nos-2, npl-4.2, npr-10, nssp-18, pas-4, pat-12, pbs-4, pgph-3, phac-1, pqn-89, prdx-3, ptb-1, ptp-4A2, rbc-2, rfp-1, rgs-1, rpl-6, rskn-1, saps-1, sec-23, sek-1, sel-10, spig-6, spn-4,
syd-1, T02G5.11, T04B8.5, T04F8.9, T10B10.4, T11G6.2, T14G8.3, T19C3.4, tbg-1, thk-1, tmem-184, tpra-1, try-8, ttbk-8.1, ttbk-8.2, txt-17, ule-3, unc-83, uso-1, vab-10, vdac-1, vha-4, vha-7, W03F8.2, W07E11.1,
Y102A11A.9, Y116A8C.23, Y42H9AR.1, Y57G11C.8, Y62F5A.12, Y64H9A.2, Y71F9AL.9, zhp-2, ZK1248.11, ZK512.4, znf-207
